Organism: Mus musculus
Source: miEAA, miRTarBase mature

microRNAs (1):
- mmu-miR-340-5p

microRNA set: Nbr1
